# leprosy

Organism: Xenopus laevis
Source: Alliance of Genome Resources disease annotations
Evidence codes: IEA electronic annotation

A primary bacterial infectious disease that results in infection located in superficial peripheral nerves, located in skin, located in mucous membranes of the upper respiratory tract, located in anterior chamber of the eyes, or located in testes, has material basis in Mycobacterium leprae, which is transmitted by aerosol spread from infected nasal secretions to exposed nasal and oral mucosa. The infection has symptom skin lesions, has symptom sensory loss, has symptom motor loss and has symptom eye damage.

Associated genes (13):
- chit1.S (chitinase 1 (chitotriosidase) S homeolog): marker via orthology, IEA based on CHIT1 (Hsa)
- cxcl8a.L (C-X-C motif chemokine ligand 8a gene 1 L homeolog): implicated via orthology, IEA based on CXCL8 (Hsa)
- cxcl8a.S (C-X-C motif chemokine ligand 8a gene 1 S homeolog): implicated via orthology, IEA based on CXCL8 (Hsa)
- ggt1.L (gamma-glutamyltransferase 1 L homeolog): marker via orthology, IEA based on GGT1 (Hsa)
- ggt1.S (gamma-glutamyltransferase 1 S homeolog): marker via orthology, IEA based on GGT1 (Hsa)
- lta.L (lymphotoxin alpha L homeolog): implicated via orthology, IEA based on LTA (Hsa)
- lta.S (lymphotoxin alpha S homeolog): implicated via orthology, IEA based on LTA (Hsa)
- slc11a1.L (solute carrier family 11 member 1 L homeolog): implicated via orthology, IEA based on SLC11A1 (Hsa)
- tlr1.L (toll-like receptor 1 L homeolog): implicated via orthology, IEA based on TLR1 (Hsa)
- tlr2.L (toll like receptor 2 L homeolog): implicated via orthology, IEA based on TLR2 (Hsa)
- tlr2.S (toll like receptor 2 S homeolog): implicated via orthology, IEA based on TLR2 (Hsa)
- tnf.L (tumor necrosis factor L homeolog): implicated via orthology, IEA based on TNF (Hsa)
- tnf.S (tumor necrosis factor S homeolog): implicated via orthology, IEA based on TNF (Hsa)

Further genes annotated to more specific terms (6):
- c3.L (complement C3 L homeolog)
- c3.S (complement C3 S homeolog)
- cfb.L (complement factor B L homeolog)
- cfb.S (complement factor B S homeolog)
- mbl2.L (mannose binding lectin 2 L homeolog)
- tap2.L (transporter 2, ATP-binding cassette, sub-family B (MDR/TAP) L homeolog)

Identifier: DOID:1024
Synonyms: Hansen's disease; Hansen disease; Leprosies; TLR1-RELATED CONDITION
Parent terms: is a primary bacterial infectious disease; is a testicular disease; is a eye disease; is a peripheral nervous system disease; is a Mycobacterium Infections; is a upper respiratory tract disease
Child terms with annotated genes: lepromatous leprosy (5); Paucibacillary Leprosy (1)
